CHEMBL1682552
Homo sapiens, DSigDB

Evidence: kinase inhibitor profiling, Roche panel

Targets (2):
- CLK4 (CDC like kinase 4): Ki 10.0 nM
- CLK2 (CDC like kinase 2): Ki 12.5893 nM
